Abnormal circulating copper concentration
Homo sapiens, Human Phenotype Ontology gene annotations

Any deviation from the normal concentration of copper cation in the blood circulation.

Identifier: HP:0010836
Synonyms: Abnormal copper cation level
Parent terms: is a Abnormal circulating transition element cation concentration
Child terms with annotated genes: High nonceruloplasmin-bound serum copper (3); Decreased circulating copper concentration (8); Elevated circulating copper concentration (1)

Genes with this phenotype in their diseases (1):
- SCO2 (synthesis of cytochrome C oxidase 2): Autosomal recessive axonal Charcot-Marie-Tooth disease due to copper metabolism defect (ORPHA:521411, frequent)

Genes in whose patients this phenotype was looked for and not seen (2):
- FTH1 (ferritin heavy chain 1): hemochromatosis type 5 (OMIM:615517, 0/4)
- SLC31A1 (solute carrier family 31 member 1): neurodegeneration and seizures due to copper transport defect (OMIM:620306, 0/2)

Further genes annotated to more specific terms (11):
- ATP7A (ATPase copper transporting alpha)
- AFG2A (AAA ATPase AFG2A)
- COG2 (component of oligomeric golgi complex 2)
- ATP7B (ATPase copper transporting beta)
- SLC33A1 (solute carrier family 33 member 1)
- ATP6V0A2 (ATPase H+ transporting V0 subunit a2)
- CP (ceruloplasmin)
- VMA12 (vacuolar ATPase assembly factor VMA12)
- AP1B1 (adaptor related protein complex 1 subunit beta 1)
- AP1S1 (adaptor related protein complex 1 subunit sigma 1)
- ATP6AP1 (ATPase H+ transporting accessory protein 1)
